Gene set: facial nerve formation (GO:0021611)
Species: Danio rerio
Database: FishEnrichr library GO Biological Process GeneRIF Predicted zscore
Set type: genes predicted for the term from their co-expression with genes already linked to it

Genes (81):
cemip2, wee1, ajuba, sec31a, panx1a, dusp6, wls, cd2ap, tnpo2a, cxadr, fzd7a, gspt1l, arf1, col18a1a, sulf1, chd7, ybx1, prpf8, slc16a1b, elavl1a, chd8, dlc, dld, frem1b, ephb4a,
smarcc1a, ephb4b, yap1, cers2b, ror2, plxnb2a.1, rarab, fgf3, esco2, hcfc1a, rab11a, smarca4a, hmcn2, tp53bp2a, notch3, pard6gb, net1, rock2a, gli2b, vclb, alcamb, krt8, gpc4, aspm, ippk,
ctnna1, lama1, akt2, rad21a, met, nucleolin, ctcf, ncaph, amotl2a, sall4, inppl1a, foxa3, ism1, fgfr1a, cad, vangl2, akap12b, wnt5b, csad, dvl2, heatr1, myh9a, snai1a, lamb1a, fbn3,
tjp3, igf2bp1, smo, mthfd1b, gata6, nolc1
